GO term: response to hormone
Species: Drosophila melanogaster
Database: Gene Ontology annotations
Description: Any process that results in a change in state or activity of a cell or an organism (in terms of movement, secretion, enzyme production, gene expression, etc.) as a result of a hormone stimulus.
Identifier: GO:0009725
Synonyms: response to hormone stimulus
Parent terms: is a response to endogenous stimulus; is a response to chemical
Child terms with annotated genes: cellular response to hormone stimulus (75); response to peptide hormone (43); response to steroid hormone (12)
Aspect: biological process
Evidence codes: IBA biological aspect of ancestor

Genes annotated directly (2):
- Cpr (Cytochrome P450 reductase): involved in, IBA
- Nos (Nitric oxide synthase): involved in, IBA

Further genes annotated to more specific terms (77):
AdipoR, AkhR, Akt, AstC-R1, AstC-R2, CG15537, CG15605, CG32638, CG5515, Chd64, chico, cnk, Dh31-R, Dh44, Dh44-R1, Dh44-R2, drk, dsf, Dsor1, EcR, Eip75B, ERR, Fkbp39, fkh, foxo,
ftz-f1, gce, Glyp, HDAC4, Hnf4, Hr38, Hydr2, Ilp1, Ilp2, Ilp3, Ilp4, Ilp5, Ilp6, Ilp7, Ilp8, InR, Jra, Lgr1, Lgr3, Lgr4, Lkr, Lnk, Lpin, mTor, Myc,
nclb, Nup358, Oatp74D, Pdk1, Pi3K21B, Pi3K92E, raptor, Rheb, rictor, rk, rl, S6k, Set2, SIFaR, Sik2, Sik3, sima, Sin1, Sirt1, sl, srl, tai, tgo, Thor, TP53INP,
TrissinR, usp
